Organism: Homo sapiens
Source: miEAA, NPInter mature

microRNAs (35):
hsa-miR-1910-5p, hsa-miR-30b-3p, hsa-miR-3681-3p, hsa-miR-30d-3p, hsa-miR-497-3p, hsa-miR-29b-2-5p, hsa-miR-29a-3p, hsa-miR-15b-3p, hsa-miR-526b-3p, hsa-miR-27b-3p, hsa-miR-489-3p, hsa-miR-29c-3p, hsa-miR-216a-3p, hsa-miR-16-1-3p, hsa-miR-20a-3p, hsa-miR-93-3p, hsa-miR-424-3p, hsa-miR-548n, hsa-miR-374b-3p, hsa-miR-128-3p, hsa-miR-17-3p, hsa-miR-20b-3p, hsa-miR-593-3p, hsa-miR-10b-3p, hsa-miR-448,
hsa-miR-186-3p, hsa-miR-27a-3p, hsa-miR-106b-3p, hsa-miR-195-3p, hsa-miR-15a-3p, hsa-miR-548t-5p, hsa-miR-519d-3p, hsa-miR-3065-3p, hsa-miR-106a-3p, hsa-miR-501-3p

microRNA set: FEM1B
